Organism: Homo sapiens
Source: ChEA3 tissue library, heart
Content: genes co-expressed with the factor in samples of this tissue

Co-expressed genes (300):
OR7H2P, DUXAP3, OR10J7P, FAM177A1P1, HOMER2P2, FCF1P4, TRAV3, RP11-472G23.3, OR8D4, OR1D3P, RP11-459D22.1, HNRNPH3P1, OR4A45P, RAET1M, RP11-728D14.6, CHCHD2P3, CTD-2302A16.2, AC114755.3, OR2V1, OR3A5P, RP11-425D10.1, FRG2DP, RP11-355K23B.1, LCE1A, CTC-457E21.10,
RP11-350E12.6, RP11-133N21.12, OR10J2P, RETNLB, RP11-424E7.6, OR51H2P, RP11-241I20.4, IGLJ1, RP11-218E15.1, IGHJ6, CYCSP20, ACTR3BP6, TRAJ18, TUBB8P4, RP11-486M3.2, AC087499.7, RP11-578F21.2, OR10J1, OTOP3, RP3-359N14.1, TRAV17, IGHV1OR21-1, RP11-973N13.5, CH17-53B9.4, LARP7P2,
ZNF72BP, AHCYP8, KIR2DS5, RP11-690C23.4, RP11-468N14.7, AC068135.1, MTCO1P51, OR1X5P, NANOGNBP1, IL9RP4, HLA-DRB9, MTCO1P21, OR8B12, DNAJC19P1, SLC25A15P4, CNOT7P2, SCGB2A2, IGHV3OR16-8, TRBV6-4, SSU72L2, OR9I3P, RP11-52M17.1, FGFR3P5, AC004066.2, PPP1R2P5,
YWHAEP3, RP11-348A7.1, OR10Q2P, OR5D3, PTGES3P5, SNX18P14, OR8B4, OR8D1, TRMT112P5, TAS2R62P, IGHV1OR15-2, OR8A3P, RP5-849L7.1, OR4A2P, IL17A, RP11-666A8.11, RP3-407E4.2, RP11-536C10.13, RP11-662I13.1, NDUFA5P5, RP11-641A6.8, RP11-529P9.1, MTATP6P31, RP11-496D1.2, AC005255.6,
CYP4F10P, TRAV2, ABCD1P4, E2F4P1, GPR32P1, KRTAP4-7, GLULP6, THAP12P4, RP11-279E1.1, OR4E1, OR2A15P, NMS, TXNP2, RP11-323I14__A.1, KLK15, TRBV15, RP11-548K12.5, RP11-158L12.2, STSP1, GPR152, CUBNP2, PNPT1P2, RP11-191L9.5, TRAV29DV5, COPS8P3,
RP11-589C21.2, TPRKBP1, CARS1P2, DDX39AP1, RP11-273P3.1, CABP2, MTATP6P17, SETP15, RP11-1072C15.7, RP1-144F13.4, RP11-61F5.1, RP11-98L5.5, AC093698.4, MTCYBP10, TARS2P1, AC073465.2, OR2A41P, ATP5MGP3, RP11-430A19.2, RP11-101E19.7, RP11-448N3.1, RP11-636N17.1, MRPS31P1, RP11-361A23.1, RP11-560L11.1,
MS4A18, SCGB1D5P, CTB-14A14.1, VENTXP3, OR6C3, RP11-1152B5.1, RP11-317O24.3, RP11-441A11.1, RP11-405F3.2, AC009161.1, CTC-233O10.1, COX6CP5, RP3-393B19.1, CSTP1, SCGB1C2, MRPS11P1, LA16C-2F2.5, KRTAP13-3, SLC25A20P1, MTND4LP10, RP11-500M10.1, RP11-408A13.2, TRIM64EP, RPL35AP15, IGHV3-6,
GRAMD4P5, AC104843.4, RP11-151M7.1, RP4-604G5.3, RP13-147D17.1, RP11-500G9.1, RP11-3L10.2, MRPS18BP2, RP11-467M13.2, RP11-680G24.1, TPMTP4, AC068831.12, NPBWR2, RP11-147B8.4, RP11-747H12.1, AK4P2, RP11-37O16.8, RP11-347H15.6, AC013410.2, AC084121.14, RP11-274M17.2, CTB-88F18.4, RP11-812E19.10, RP11-142I2.1, HMGN2P16,
VN1R104P, RP11-48L13.1, RP11-109E12.4, KLF3P2, OR52L2P, MROH4P, OR4D5, TRAJ32, AC010086.1, OR5H4P, MED15P6, MTND1P31, MRPL50P4, UBTFL2, ARL2BPP7, AP1S2P1, RP11-726G23.10, AF146191.8, AC092578.1, AC226150.3, MTHFD2P3, DADB-110M10.7, XXBAC-BPG32J3.19, RPL31P15, OR4G3P,
AC010655.1, OR8B3, RP11-403N16.5, RP11-337C18.4, RP11-844P9.4, RP11-642E20.3, IGHV3OR16-12, IGHV5-78, OR8X1P, KIR2DL5B, SAA3P, MBD3L2, RP11-380D15.2, POM121L12, VN1R68P, RP11-690C23.5, TUBB4BP1, RP11-536C10.9, PIGPP2, ARAFP1, IGLV3-15, RP11-753E22.2, CTD-2501O3.2, MTND4P18, SNURFL,
MED15P3, IGHV7-34-1, AC090954.5, ZDHHC20P3, IGLV3-13, RAD17P1, CTD-2576D5.2, RNF138P2, CTC-550B14.10, OOSP1P1, SSX19P, RP11-20D14.4, RPS27P5, FAM166AP7, KRTAP13-2, BECN2, RP11-345P4.11, STARP1, B3GNT2P1, RP1-32I10.11, TBC1D3P7, OR4E2, HOMER2P1, RP11-248E9.1, MTND5P4,
RPS14P7, RP11-44F21.4, IGLV1-62, AC024361.1, RP11-679I18.4, AC073143.1, AC010153.3, CTC-457E21.4, DPPA5P2, IGLV3-7, LARP1BP2, LCE4A, OR4A16, PRYP4, RP11-401E14.3, RP11-669M2.2, RP11-707M1.9, RP11-93K22.7, RBMY1B, RP11-374I15.1, RP11-266I3.8, RP11-10F11.4, BUD31P1, KRTAP23-1, AC018717.2

Transcription factor: ASCL4 (achaete-scute family bHLH transcription factor 4)
